CD4+ T cell, Rectum
Homo sapiens, CellMarker 2.0

Cell Ontology: CL:0000624
Papers: Single-Cell Transcriptional Survey of Ileal-Anal Pouch Immune Cells From Ulcerative Colitis Patients. Gastroenterology 2020 (PMID 33359089)
Tissue: Rectum
Condition: normal

Marker genes (2):
- FOXP3 (forkhead box P3): experiment (PMID 33359089)
- TNXIP: experiment (PMID 33359089)
